# regulation of neuron apoptotic process (GO:0043523)

Organism: Caenorhabditis elegans
Source: WormEnrichr library GO Biological Process GeneRIF Predicted zscore
Set type: genes predicted for the term from their co-expression with genes already linked to it

Genes (200):
F59B2.9, fbxb-101, hil-2, F53G2.1, syd-9, C07D10.5, gei-4, cfz-2, rig-5, C03A3.1, fbxb-77, igcm-3, T12G3.4, F14B4.1, mig-10, syd-2, F57B9.1, hmg-1.1, R04E5.9, osg-1, dsl-3, ifa-3, C40A11.6, cdc-25.2, set-19,
tbx-2, unc-84, sdn-1, B0228.6, tam-1, mnp-1, Y17G9B.2, swsn-4, mec-8, dyf-7, dmd-4, hmp-1, afd-1, F13C5.2, K01A2.3, let-418, mel-11, F59C12.3, his-24, eyg-1, dlg-1, chd-3, ceh-20, egl-46, hst-3.2,
inx-3, ceh-27, arrd-4, hil-3, Y105E8B.7, C08F1.11, cam-1, cest-17, fbxc-51, dmd-5, F20C5.6, R11G1.2, F47G4.4, T24B8.3, lbp-1, daf-19, pax-1, irx-1, F33E2.5, cutl-13, ZK484.3, F53B3.5, lron-11, hmg-11, C44H9.7,
C45B11.6, cnt-2, lgl-1, T09B4.5, ldb-1, hmg-1.2, dma-1, pkn-1, ttr-52, T04F8.9, twf-2, T26C12.3, rabr-1, bet-2, B0250.12, ifta-2, mig-2, chd-7, R02D5.1, efn-4, cbp-1, F58H1.5, ncx-3, mab-20, ZK792.7,
cht-1, ebax-1, sto-1, vab-3, C08F1.10, chdp-1, sfrp-1, ceh-53, igcm-4, zip-7, ife-4, cutl-9, C05D9.7, F13E9.11, ces-1, fbxc-40, ceh-45, lim-7, Y51H4A.1, Y65A5A.1, wts-1, pigx-1, fbxa-137, cutl-2, ncam-1,
unc-5, T28B8.1, ergi-1, C16H3.3, set-20, sox-2, W04A8.4, baz-2, skr-21, flcn-1, C06B8.7, ceh-36, K02E7.5, fbxc-20, C40A11.4, ceh-22, ced-11, unc-120, C05E11.3, kal-1, faxc-1, F32D1.3, Y82E9BR.17, hlh-14, skr-20,
inx-2, C11H1.7, M03D4.4, cank-26, Y49A10A.2, sax-3, F48F7.6, unc-62, R11G1.7, F07H5.13, C05G5.5, coh-1, cst-1, dpy-27, bath-9, scpl-3, tsp-21, ceh-58, hch-1, htz-1, pha-4, hbl-1, ddr-2, mls-2, gogo-1,
pbrm-1, let-526, jbts-14, cpg-24, spig-12, pxd-1, fbxb-88, EEED8.2, hlh-16, EEED8.15, inso-1, mig-13, dgn-1, ZK512.1, C35E7.5, Y105E8A.34, F59B2.8, pat-9, ceh-6, unc-130, C03C10.5, tsp-17, fkb-7, mps-2, M01D1.12
